# Reduced TSH response to thyrotrophin-releasing hormone stimulation test

Organism: Homo sapiens
Source: Human Phenotype Ontology gene annotations

A lower than normal TSH response to thyrotrophin-releasing hormone stimulation test.

Genes with this phenotype in their diseases (4):
- POU1F1 (POU class 1 homeobox 1): pituitary hormone deficiency, combined, 1 (OMIM:613038, 1/1)
- IGSF1 (immunoglobulin superfamily member 1): X-linked central congenital hypothyroidism with late-onset testicular enlargement (OMIM:300888)
- TRHR (thyrotropin releasing hormone receptor): hypothyroidism, congenital, nongoitrous, 7 (OMIM:618573)
- CPE (carboxypeptidase E): BDV syndrome (OMIM:619326, 1/1)

Identifier: HP:0033082
Parent terms: is a Abnormal TSH response to thyrotrophin-releasing hormone stimulation test
